Organism: Homo sapiens
Source: BloodGen3 blood transcription modules
Method: co-expression across 16 blood transcriptome conditions

Genes (19):
- ID2 (inhibitor of DNA binding 2)
- TMEM14B (transmembrane protein 14B)
- HLA-DMA (major histocompatibility complex, class II, DM alpha)
- RPA1 (replication protein A1)
- BUB3 (BUB3 mitotic checkpoint protein)
- MRPS6 (mitochondrial ribosomal protein S6)
- SS18L2 (SS18 like 2)
- ICAM2 (intercellular adhesion molecule 2)
- MAL (mal, T cell differentiation protein (MAL blood group))
- PLSCR3 (phospholipid scramblase 3)
- LOC649143
- GSTP1 (glutathione S-transferase pi 1)
- NOSIP (nitric oxide synthase interacting protein)
- SNHG5 (small nucleolar RNA host gene 5)
- EVL (Enah/Vasp-like)
- NFS1 (NFS1 cysteine desulfurase)
- PLAAT4 (phospholipase A and acyltransferase 4)
- ADA2 (adenosine deaminase 2)
- LOC649049

Module: M15.82
Module aggregate: A1
